Organism: Mus musculus
Source: miEAA, GO Annotations indirect mature

microRNAs (1):
mmu-miR-149-5p

microRNA set: cell motility involved in cerebral cortex radial glia guided migration (GO:0021814)
